Organism: Mus musculus
Source: Mouse Genome Informatics, Mammalian Phenotype annotations of single-gene genotypes

Genes whose perturbation gives this phenotype (34):
- Abca1 (ATP-binding cassette, sub-family A member 1): Abca1<tm1Wpfl>/Abca1<tm1Wpfl> PMID:10980140
- Apcs (amyloid P component, serum): Apcs<tm1Mpe>/Apcs<tm1Mpe> PMID:15147569; Apcs<tm1Mpe>/Apcs<+> PMID:15147569
- Bcl2l11 (BCL2 like 11): Bcl2l11<tm1.1Ast>/Bcl2l11<tm1.1Ast> PMID:10576740; Bcl2l11<tm1.1Ast>/Bcl2l11<+> PMID:10576740
- Cd72 (CD72 antigen): Cd72<tm1Tsub>/Cd72<tm1Tsub> PMID:23616572
- Cfh (complement component factor h): Cfh<tm1Mbo>/Cfh<tm1Mbo> PMID:12091909
- Clec2h (C-type lectin domain family 2, member h): Clec2h<tm1.1Apma>/Clec2h<tm1.1Apma> PMID:35318366
- Clu (clusterin): Clu<tm1Jakh>/Clu<tm1Jakh> PMID:11865066
- Cyp19a1 (cytochrome P450, family 19, subfamily a, polypeptide 1): Cyp19a1<tm1Esi>/Cyp19a1<tm1Esi> PMID:15314222
- Dtx1 (deltex 1, E3 ubiquitin ligase): Dtx1<tm1.2Mzl>/Dtx1<tm1.2Mzl> PMID:19592273
- E2f2 (E2F transcription factor 2): E2f2<tm1Zubi>/E2f2<tm1Zubi> PMID:11754817
- Esr1 (estrogen receptor 1 (alpha)): Esr1<tm1Ksk>/Esr1<tm1Ksk> PMID:14745006
- Fas (Fas cell surface death receptor): Fas<lpr>/Fas<lpr> PMID:309911; Fas<lpr>/Fas<lpr> PMID:16541466; Fas<lpr>/Fas<lpr> PMID:6609979; 2 more
- Fen1 (flap structure specific endonuclease 1): Fen1<tm3.1Bhsh>/Fen1<tm3.1Bhsh> PMID:17589521; Fen1<tm3.1Bhsh>/Fen1<+> PMID:17589521
- Gadd45b (growth arrest and DNA-damage-inducible 45 beta): Gadd45b<tm1Flv>/Gadd45b<tm1Flv> PMID:16287712
- Ikzf3 (IKAROS family zinc finger 3): Ikzf3<tm1Kge>/Ikzf3<tm1Kge> PMID:12574333
- Lat (linker for activation of T cells): Lat<tm1.1Mal>/Lat<tm1.1Mal> PMID:16887989
- Lepr (leptin receptor): Lepr<db>/Lepr<db> PMID:823065
- Lyn (Lyn proto-oncogene, Src family tyrosine kinase): Lyn<mld4>/Lyn<mld4> PMID:19201855; Lyn<tm1Ard>/Lyn<tm1Ard> PMID:19201855
- Man2a1 (mannosidase 2, alpha 1): Man2a1<tm1Jxm>/Man2a1<tm1Jxm> PMID:11158608
- Ncf2 (neutrophil cytosolic factor 2): Ncf2<tm1b(EUCOMM)Wtsi>/Ncf2<tm1b(EUCOMM)Wtsi> PMID:28471497
- Pkn1 (protein kinase N1): Pkn1<tm1Kik>/Pkn1<tm1Kik> PMID:23223530
- Pld4 (phospholipase D family member 4): Pld4<thss>/Pld4<thss> PMID:30679154
- Prkcd (protein kinase C, delta): Prkcd<tm1Kin>/Prkcd<tm1Kin> PMID:11976687
- Scarf1 (scavenger receptor class F, member 1): Scarf1<tm1Tkms>/Scarf1<tm1Tkms> PMID:23892722
- Sirt1 (sirtuin 1): Sirt1<tm1Mcby>/Sirt1<tm1Mcby> PMID:18687325
- Tank (TRAF family member-associated Nf-kappa B activator): Tank<tm1Aki>/Tank<tm1Aki> PMID:19668221
- Tlr7 (toll-like receptor 7): Tlr7<em2Anu>/Tlr7<+> PMID:35477763
- Tlr8 (toll-like receptor 8): Tlr8<tm1Vlcg>/Tlr8<tm1Vlcg> PMID:20811154
- Tnfrsf13b (tumor necrosis factor receptor superfamily, member 13b): Tnfrsf13b<tm1Vmd>/Tnfrsf13b<tm1Vmd> PMID:12594954
- Tns2 (tensin 2): Tns2<nph>/Tns2<nph> PMID:2523501
- Traf3ip2 (TRAF3 interacting protein 2): Traf3ip2<tm1.1Lix>/Traf3ip2<tm1.1Lix> PMID:18624351
- Trex1 (three prime repair exonuclease 1): Trex1<tm1.1Fwpe>/Trex1<tm1.1Fwpe> PMID:25848017
- urehr1: urehr1/urehr1 PMID:17264314
- Was (Wiskott-Aldrich syndrome): Was<tm1Sbs>/Was<tm1Sbs> PMID:22079330

Phenotype: renal glomerular immunoglobulin deposits
any anomalous accumulation of immunoglobulins in the renal glomerulus
Identifier: MP:0020519
Parent terms: is a renal glomerular protein deposits
